GO term: mismatch repair complex
Species: Xenopus laevis
Database: Gene Ontology annotations
Description: Any complex formed of proteins that act in mismatch repair.
Identifier: GO:0032300
Parent terms: is a protein-containing complex; part of intracellular anatomical structure
Child terms with annotated genes: MutSalpha complex (1)
Aspect: cellular component
Evidence codes: IEA electronic annotation

Genes annotated directly: part of, IEA (4):
- mlh1.S (mutL homolog 1 S homeolog)
- mlh3.L (mutL homolog 3 L homeolog)
- pms1.S (PMS1 homolog 1, mismatch repair system component S homeolog)
- pms2.L (PMS1 homolog 2, mismatch repair system component L homeolog)

Further genes annotated to more specific terms (1):
- msh2.L (mutS homolog 2 L homeolog)
